# Cakut

Organism: Homo sapiens
Source: Harmonizome dataset DisGeNET Gene-Disease Associations
Set type: disease
Association: gene-disease associations curated from genetic association studies
Measurement: genetic association by data aggregation from genome-wide association and other genetic association studies

Genes (65):
- ACE (angiotensin I converting enzyme)
- AGTR2 (angiotensin II receptor type 2)
- ATP6AP2 (ATPase H+ transporting accessory protein 2)
- B2M (beta-2-microglobulin)
- BMP4 (bone morphogenetic protein 4)
- BMP7 (bone morphogenetic protein 7)
- CCL2 (C-C motif chemokine ligand 2)
- CHD1L (chromodomain helicase DNA binding protein 1 like)
- CHRNA3 (cholinergic receptor nicotinic alpha 3 subunit)
- CLCNKB (chloride voltage-gated channel Kb)
- COL11A1 (collagen type XI alpha 1 chain)
- COL2A1 (collagen type II alpha 1 chain)
- COL4A1 (collagen type IV alpha 1 chain)
- DGCR8 (DGCR8 microprocessor complex subunit)
- DYRK1A (dual specificity tyrosine phosphorylation regulated kinase 1A)
- EGF (epidermal growth factor)
- EMC1 (ER membrane protein complex subunit 1)
- FOXC1 (forkhead box C1)
- FOXF1 (forkhead box F1)
- FOXP1 (forkhead box P1)
- FREM1 (FRAS1 related extracellular matrix 1)
- GATA2 (GATA binding protein 2)
- GDNF (glial cell derived neurotrophic factor)
- GEN1 (GEN1 structure-specific endonuclease)
- GREB1L (GREB1 like retinoic acid receptor coactivator)
- HNF1B (HNF1 homeobox B)
- HOXA11 (homeobox A11)
- HOXD11 (homeobox D11)
- IL10 (interleukin 10)
- ITGA3 (integrin subunit alpha 3)
- LIFR (LIF receptor subunit alpha)
- MARCHF8 (membrane associated ring-CH-type finger 8)
- MLXIP (MLX interacting protein)
- MMP1 (matrix metallopeptidase 1)
- MMP3 (matrix metallopeptidase 3)
- MMP8 (matrix metallopeptidase 8)
- MYL4 (myosin light chain 4)
- MYLIP (myosin regulatory light chain interacting protein)
- NPHP3 (nephrocystin 3)
- NRIP1 (nuclear receptor interacting protein 1)
- PAX2 (paired box 2)
- PBX1 (PBX homeobox 1)
- PIK3CA (phosphatidylinositol-4,5-bisphosphate 3-kinase catalytic subunit alpha)
- PIK3CB (phosphatidylinositol-4,5-bisphosphate 3-kinase catalytic subunit beta)
- PIK3CD (phosphatidylinositol-4,5-bisphosphate 3-kinase catalytic subunit delta)
- PIK3CG (phosphatidylinositol-4,5-bisphosphate 3-kinase catalytic subunit gamma)
- RAPGEF5 (Rap guanine nucleotide exchange factor 5)
- REN (renin)
- RET (ret proto-oncogene)
- ROBO2 (roundabout guidance receptor 2)
- SIX1 (SIX homeobox 1)
- SIX2 (SIX homeobox 2)
- SLIT2 (slit guidance ligand 2)
- SMAD4 (SMAD family member 4)
- SOX11 (SRY-box transcription factor 11)
- SOX17 (SRY-box transcription factor 17)
- SPRY1 (sprouty RTK signaling antagonist 1)
- SRGAP1 (SLIT-ROBO Rho GTPase activating protein 1)
- TBC1D1 (TBC1 domain family member 1)
- TBX6 (T-box transcription factor 6)
- TRAP1 (TNF receptor associated protein 1)
- UPK1B (uroplakin 1B)
- VPS33B (VPS33B late endosome and lysosome associated)
- VWA2 (von Willebrand factor A domain containing 2)
- ZNG1A (Zn regulated GTPase metalloprotein activator 1A)

Link: https://www.disgenet.org/browser/0/1/0/C1968949
